Curated Gene Ontology annotations of one organism
Evidence codes: ISS sequence or structural similarity

extracellular region (cellular component, GO:0005576)
- WNT7A (Protein Wnt-7a): located in, ISS
- WNT5A (Protein Wnt-5a): located in, ISS
- WNT7B (Protein Wnt-7b): located in, ISS

mitochondrial inner membrane (cellular component, GO:0005743)
- MT-CYB (Cytochrome b): located in, ISS

Organism: Anser caerulescens
